# NKX2-2 (NK2 homeobox 2)

Organism: Homo sapiens
Source: ChEA3 tissue library, brain
Content: genes co-expressed with the factor in samples of this tissue

Co-expressed genes (300):
KRT74, TRAV13-1, LL22NC03-22A12.9, OR10J1, TRMT112P3, MTHFD2P5, MMP26, OR7E105P, CYCSP35, RPS17P13, RTP2, LINC02694, MTCYBP7, GEMIN2P2, DUX4L18, IFIT1B, CTD-2643K12.1, ZNF807P, PKDREJ, OR8B7P, OR7E21P, MYH4, PSMD12P1, FCRLA, TRPV6,
TSC22D4, CAPN3, RP11-351I24.3, ZFP92, AGAP13P, AGT, CCDC190, RP11-1212A22.4, ZNF736P9Y, SOX10, SCNN1D, CRYAB, PLEKHB1, CSPG4P5, OLIG1, SHISA4, CHST2, APOD, SUN2, SIRT2, RGCC, HAPLN2, CMTM5, TTYH2, CNP,
S1PR5, MAG, LMO1, GPRC5B, PAQR6, DMBT1, PINK1, SOX8, CSRP1, PLXNB3, TP53TG3D, DBNDD2, RP11-506K19.1, IRX6, CARNS1, FA2H, HSPA2, GPR37L1, MOG, KCNJ10, BOK, KRT13, MBP, BIN1, EFHD1,
GSN, HHATL, NDRG2, TMEM196, APLP1, RHOB, AC018755.18, PADI2, S100B, IGSF8, MYRF, PIK3R6, DPP7, SEMA3B, RNASE2, GEMIN2, PPP1R9B, SPSB3, TF, PTGDS, NEU4, PCDHGC3, CADM3, CNDP1, PRR18,
ZCCHC24, RNASE1, APOE, NEURL4, CDK18, ITM2C, CD48, ABCA2, ADORA1, NDRG1, SEPTIN4, RP11-392E22.5, RP11-215A19.2, GPR37, SNAPC5P1, RPL23AP1, TMEM151A, MAPK8IP1, PPP1R21, SFTA2, BCAN, PPP1R14A, VSIR, RP11-588H23.5, HSPB8,
MAP6D1, CTSF, KCNK4, RP11-788A1.1, MAL, SMPD2, TMEM63A, KLK6, DAAM2, LMTK1, LHPP, ADGRV1, RTKN, OR6E1P, ATP6V0E2, OR3A3, CYP27A1, ARRDC2, AURKA, VWF, TSSK1B, ABCB1, UGT2B17, GJB1, APLNR,
RP11-403I13.9, IGHG4, KMT2D, TMEM139, TP53INP2, QDPR, RP11-351O2.2, AL590763.16, FAM25A, CST3, CDC42EP1, COL9A2, FAM107A, OPLAH, CTD-2547E10.6, AC213203.1, LGALS9DP, PFN1P3, UGT2A3, ADIRF, C11orf97, GJC2, WBP2, GPIHBP1, HIP1R,
XXBAC-BPG181B23.6, OOSP1, SLC5A11, NACAD, DEAF1, DUXAP8, TNS2, GMPR, AF011889.5, MTSS2, PXK, CLDND1, NCAM1, RP11-486O13.5, GUK1, RP11-382B18.5, RP5-944M2.4, GLDN, SAA2-SAA4, LY6D, MT1M, FGF1, FEZ1, KRTAP5-2, MAP3K9,
RP11-32B5.2, TMCC2, IGHG2, LGALS9, AC055876.1, ZBTB45P1, ITPKB, GATM, GRIFIN, RP11-192I24.1, ZBTB47, ITPK1, AQP1, CD74, RP11-403I13.4, GNG7, CA7, LGI3, PEA15, NFIX, TPP1, CLDN34, SLC25A18, SELENOW, ARHGAP23,
ATP1B2, YPEL3, TUBB4A, TNFSF12, HTRA1, MAP4, ADARB2, MAL2, ZNF653, C3orf85, TGFBR3L, GPR146, ARAP1, SCAMP1, HEPN1, RP1-73A14.1, TP53TG3, CBR1, GJB4, AC005041.11, SELENOP, RAPGEF3, SLC38A3, SLC22A17, GRID1,
C10orf90, USF2, AC027682.1, FCGR1A, IDS, ROGDI, COBL, PHLDB1, ST6GALNAC6, AD000091.3, LA16C-60H5.7, ASCL5, TRPC5OS, OLIG2, IFITM4P, CADM4, PI16, RAB3A, SLCO2B1, IPO13, CLIP2, FAAH, AC007389.1, HDAC11, SYT14P1,
CLDN11, COL20A1, CYP2J2, DEFB109B, BSG, DNAJB2, SNN, CTR9, OR2C3, SGK1, MAP1LC3A, RAMP1, RP11-369J21.13, RP11-175P19.2, DYSF, ACO2, MAOB, RNF220, MBL3P, OPALIN, SASH3, TOM1L2, ATP6AP1, LYPD8, RP11-100G15.10
